Organism: Homo sapiens
Source: miEAA, GO Annotations indirect mature

microRNAs (44):
- hsa-miR-1-3p
- hsa-miR-124-3p
- hsa-miR-126-5p
- hsa-miR-1299
- hsa-miR-133a-5p
- hsa-miR-137-3p
- hsa-miR-138-5p
- hsa-miR-149-5p
- hsa-miR-19b-3p
- hsa-miR-202-5p
- hsa-miR-21-5p
- hsa-miR-24-3p
- hsa-miR-26a-1-3p
- hsa-miR-26a-2-3p
- hsa-miR-3149
- hsa-miR-3153
- hsa-miR-335-3p
- hsa-miR-337-3p
- hsa-miR-362-5p
- hsa-miR-3685
- hsa-miR-412-3p
- hsa-miR-4539
- hsa-miR-4681
- hsa-miR-4699-5p
- hsa-miR-4782-5p
- hsa-miR-4795-3p
- hsa-miR-496
- hsa-miR-500b-5p
- hsa-miR-501-5p
- hsa-miR-505-5p
- hsa-miR-516b-5p
- hsa-miR-5701
- hsa-miR-5706
- hsa-miR-583
- hsa-miR-6131
- hsa-miR-615-3p
- hsa-miR-628-5p
- hsa-miR-6733-5p
- hsa-miR-6739-5p
- hsa-miR-6754-3p
- hsa-miR-6768-5p
- hsa-miR-6837-3p
- hsa-miR-760
- hsa-miR-877-3p

microRNA set: DBIRD complex (GO:0044609)
